GO term: negative regulation of extracellular matrix disassembly
Species: Mus musculus
Database: Gene Ontology annotations
Description: Any process that decreases the rate, frequency or extent of extracellular matrix disassembly. Extracellular matrix disassembly is a process that results in the breakdown of the extracellular matrix.
Identifier: GO:0010716
Synonyms: down regulation of extracellular matrix disassembly; down-regulation of extracellular matrix disassembly; downregulation of extracellular matrix disassembly; negative regulation of extracellular matrix breakdown; negative regulation of extracellular matrix degradation
Parent terms: is a regulation of extracellular matrix disassembly; is a negative regulation of extracellular matrix organization
Regulates: negatively regulates extracellular matrix disassembly
Aspect: biological process
Evidence codes: IEA electronic annotation; IMP mutant phenotype; ISO sequence orthology; ISS sequence or structural similarity

Genes annotated directly (6):
- Timp3 (tissue inhibitor of metalloproteinase 3): involved in, IMP (occurs in aortic endothelial cell) PMID:24812324
- Dpp4 (dipeptidylpeptidase 4): involved in, ISS; IEA; ISO
- Gdpd2 (glycerophosphodiester phosphodiesterase domain containing 2): involved in, ISS; IEA; ISO
- Cst3 (cystatin C): involved in, ISO
- Reck (reversion-inducing-cysteine-rich protein with kazal motifs): involved in, IMP (occurs in aortic endothelial cell) PMID:24812324
- Fap (fibroblast activation protein): involved in, ISS; IEA; ISO
